Relations of Homo sapiens RALBP1 in MSigDB transcription factor motif sets, through Pathway Commons

RALBP1 has its expression controlled by MEIS1; NRF1; PAX4; RREB1.